# regulation of ATP metabolic process (GO:1903578)

Organism: Homo sapiens
Source: miEAA, GO Annotations indirect mature

microRNAs (2):
hsa-miR-324-3p, hsa-miR-615-3p
